C15orf62 (Homo sapiens): relations recorded in curated interaction databases

C15orf62 interacts with NEDD4 (IntAct/BioGRID) [PMID 35044719].